# vitamin D-dependent rickets, type 1

Organism: Homo sapiens
Source: GenCC gene-disease validity submissions

Genes (2):
- CYP27B1 (cytochrome P450 family 27 subfamily B member 1): supportive (autosomal recessive, Orphanet)
- CYP2R1 (cytochrome P450 family 2 subfamily R member 1): supportive (autosomal recessive, Orphanet)

Identifier: MONDO:0009924
